Organism: Homo sapiens
Source: miEAA, GO Annotations indirect mature

microRNAs (1):
- hsa-miR-335-5p

microRNA set: negative regulation of glial cell migration (GO:1903976)
